# mitochondrial complex III deficiency

Organism: Homo sapiens
Source: Rat Genome Database disease ontology annotations
Evidence codes: IAGP association of genotype and phenotype

A mitochondrial metabolism disease characterized by impaired function of one or more of the proteins making up the mitochondrial respiratory chain complex III.

Genes annotated directly (1):
- BCS1L (BCS1 ubiquinol-cytochrome c reductase complex chaperone): IAGP from ClinVar PMID:17314340

Further genes annotated to more specific terms (11):
CYC1, UQCRFS1, UQCC3, ARID1B, LYRM7, TTC19, UQCRQ, UQCC2, UQCRC2, RYR1, UQCRB

Identifier: DOID:0111139
Parent terms: is a mitochondrial metabolism disease
Child terms with annotated genes: mitochondrial complex III deficiency nuclear type 2 (1); mitochondrial complex III deficiency nuclear type 1 (11); mitochondrial complex III deficiency nuclear type 3 (1); mitochondrial complex III deficiency nuclear type 4 (1); mitochondrial complex III deficiency nuclear type 5 (1); mitochondrial complex III deficiency nuclear type 6 (1); mitochondrial complex III deficiency nuclear type 7 (1); mitochondrial complex III deficiency nuclear type 8 (1); mitochondrial complex III deficiency nuclear type 9 (1); Mitochondrial Complex III Deficiency Nuclear Type 10 (1)
